Relations of Homo sapiens ZFAND5 in curated interaction databases, through Pathway Commons

ZFAND5 interacts with APP (BioGRID) [PMID 21832049]; ATP6V1H (BioGRID) [PMID 22939629]; CCNF (BioGRID) [PMID 33729478]; CETN1 (IntAct/BioGRID) [PMID 28514442, 33961781]; COA7 (IntAct/BioGRID) [PMID 30021884]; CUL3 (BioGRID) [PMID 35563538]; IKBKG (BIND/BioGRID/HPRD) [PMID 14754897]; KBTBD4 (BioGRID) [PMID 33417871]; LRRK2 (IntAct/BioGRID) [PMID 24510904]; MAP3K1 (BioGRID) [PMID 25260751]; MAX (BIND) [PMID 12808131]; MFHAS1 (IntAct/BioGRID) [PMID 29513927]; MYH11 (BioGRID) [PMID 33961781]; PKM (IntAct) [PMID 24606918]; PSMA1 (BioGRID) [PMID 30254168]; PSMC4 (BioGRID) [PMID 35271311]; PSMD6 (IntAct/BioGRID/HPRD) [PMID 16424905]; RAD23B (IntAct/BioGRID/HPRD) [PMID 16424905, 30254168]; RIPK1 (BIND/HPRD) [PMID 14754897]; SMURF1 (BioGRID) [PMID 20804422]; SQSTM1 (BioGRID) [PMID 21923101]; SRP19 (BioGRID) [PMID 22939629]; TAF1 (BIND) [PMID 12808131]; TNFAIP3 (BIND/HPRD) [PMID 14754897]; TOMM34 (BioGRID) [PMID 22939629].
ZFAND5 interacts with TRAF6 (BIND/BioGRID/HPRD) [PMID 14754897]; UBA1 (IntAct) [PMID 25260751]; UBC (IntAct/BioGRID) [PMID 16424905, 21923101, 30254168]; UBE2N (IntAct) [PMID 25260751]; UBE2V1 (IntAct) [PMID 25260751]; UBE3A (IntAct/BioGRID) [PMID 22645313, 29426014]; UBLCP1 (BioGRID) [PMID 22939629]; WIPF2 (BioGRID) [PMID 22939629].